Organism: Caenorhabditis elegans
Source: TF2DNA, genes with a predicted binding site upstream (part 2 of 3)

Predicted targets, continued:
F46B6.5, F46B6.9, F46C3.2, F46C5.1, F46C5.10, F46C5.6, F46C5.7, F46C8.3, F46C8.8, F46E10.18, F46E10.2, F46F11.1, F46F11.11, F46F5.10, F46F5.12, F46F5.13, F46F5.15, F46G10.4, F46H5.3, F46H5.4, F46H5.5, F46H5.7, F46H6.5, F47B10.3, F47B10.8,
F47B3.3, F47B3.4, F47B7.5, F47B8.14, F47B8.4, F47B8.5, F47C12.12, F47E1.2, F47F6.4, F47G3.1, F47G9.6, F47H4.2, F48A11.2, F48A9.2, F48C1.6, F48C5.2, F48D6.4, F48E3.6, F48E8.8, F48F5.6, F48F7.3, F48G7.13, F48G7.4, F48G7.7, F48G7.8,
F49C12.12, F49C12.15, F49C12.2, F49C12.3, F49C12.4, F49C12.7, F49C12.9, F49C5.10, F49C5.11, F49C5.12, F49C5.9, F49D11.11, F49D11.2, F49D11.7, F49E11.2, F49E12.10, F49E12.7, F49E8.6, F49E8.7, F49F1.10, F49F1.5, F49H6.15, F52B10.3, F52B11.5, F52C12.6,
F52C6.3, F52C9.5, F52D10.2, F52E1.14, F52E1.17, F52E1.3, F52E10.3, F52F12.8, F52F12.9, F52G2.3, F52G3.4, F52H2.3, F52H2.5, F53A2.1, F53A9.6, F53A9.9, F53B1.3, F53B1.8, F53B1.9, F53B3.5, F53B6.5, F53C3.5, F53E4.2, F53F1.6, F53F10.1,
F53F4.11, F53F4.15, F53F4.2, F53F4.4, F53F8.3, F53F8.6, F53G12.4, F53G2.1, F53G2.2, F53H4.2, F53H4.3, F53H8.3, F54B11.8, F54B3.1, F54B3.2, F54B3.4, F54C1.6, F54C4.4, F54C8.6, F54C8.7, F54C9.3, F54C9.7, F54C9.9, F54D1.1, F54D10.5,
F54D12.1, F54D12.10, F54D12.8, F54D5.15, F54D5.23, F54D5.3, F54D5.4, F54D5.7, F54E12.2, F54E4.3, F54E7.6, F54E7.9, F54F12.1, F54F12.2, F54F7.6, F54F7.8, F54G2.1, F54H12.4, F54H12.5, F54H12.7, F54H12.8, F55A11.1, F55A11.7, F55A12.5, F55A12.6,
F55A3.6, F55A4.3, F55B11.2, F55B11.4, F55B11.7, F55B12.10, F55C12.6, F55C9.5, F55C9.6, F55D1.1, F55D12.1, F55E10.1, F55E10.5, F55F8.7, F55G1.6, F55G1.7, F55G11.1, F55G11.2, F55G11.6, F55G11.7, F55G11.8, F55G7.4, F55G7.5, F55H12.3, F55H12.7,
F55H2.7, F56A11.5, F56A4.2, F56A4.3, F56A4.4, F56A6.5, F56B3.11, F56B3.9, F56C3.1, F56C3.4, F56C4.4, F56C9.10, F56C9.8, F56D2.5, F56D2.8, F56D5.3, F56D5.6, F56D6.6, F56D6.8, F56F10.2, F56F4.3, F56F4.4, F56G4.6, F56G4.7, F56H1.10,
F56H1.3, F56H11.2, F56H11.6, F56H6.13, F56H6.9, F56H9.2, F56H9.8, F57A10.2, F57A10.4, F57A8.10, F57A8.6, F57B1.6, F57B1.9, F57B9.1, F57B9.3, F57B9.8, F57C12.2, F57C2.4, F57C2.5, F57C9.6, F57F4.1, F57F4.2, F57G4.11, F57G8.7, F57G9.7,
F57H12.5, F57H12.6, F58A4.6, F58A6.9, F58B3.4, F58B4.5, F58D12.1, F58D12.5, F58D2.5, F58E1.13, F58E2.3, F58E6.4, F58F9.10, F58F9.11, F58F9.3, F58F9.6, F58F9.8, F58G1.13, F58G1.2, F58G1.7, F58H1.2, F58H1.6, F58H1.7, F58H1.8, F59A1.16,
F59A2.2, F59A3.10, F59A3.8, F59A6.3, F59A6.4, F59A7.12, F59A7.2, F59A7.8, F59B1.4, F59B1.6, F59B10.3, F59B10.4, F59B2.9, F59B8.1, F59C12.4, F59C6.18, F59D12.2, F59D12.3, F59D6.1, F59E11.2, F59E11.7, F59E12.3, F59E12.6, F59E12.9, F59F4.3,
F59F5.3, F59H6.3, faah-1, faah-2, faah-3, fah-1, fahd-1, famh-136, famp-1, far-5, fars-1, fasn-1, fat-3, fat-4, fat-6, fat-7, fath-1, fau-1, fbf-1, fbf-2, fbl-1, fbp-1, fbxa-100, fbxa-101, fbxa-102,
fbxa-103, fbxa-104, fbxa-107, fbxa-111, fbxa-112, fbxa-116, fbxa-118, fbxa-127, fbxa-13, fbxa-134, fbxa-139, fbxa-14, fbxa-141, fbxa-142, fbxa-148, fbxa-15, fbxa-151, fbxa-152, fbxa-156, fbxa-157, fbxa-158, fbxa-159, fbxa-162, fbxa-163, fbxa-164,
fbxa-165, fbxa-166, fbxa-167, fbxa-171, fbxa-172, fbxa-174, fbxa-179, fbxa-18, fbxa-182, fbxa-185, fbxa-188, fbxa-189, fbxa-190, fbxa-192, fbxa-196, fbxa-199, fbxa-20, fbxa-202, fbxa-208, fbxa-21, fbxa-213, fbxa-216, fbxa-219, fbxa-224, fbxa-23,
fbxa-26, fbxa-27, fbxa-28, fbxa-29, fbxa-3, fbxa-30, fbxa-35, fbxa-36, fbxa-39, fbxa-45, fbxa-46, fbxa-47, fbxa-51, fbxa-54, fbxa-58, fbxa-6, fbxa-60, fbxa-61, fbxa-64, fbxa-65, fbxa-66, fbxa-7, fbxa-72, fbxa-73, fbxa-74,
fbxa-76, fbxa-77, fbxa-78, fbxa-79, fbxa-80, fbxa-81, fbxa-83, fbxa-84, fbxa-88, fbxa-9, fbxa-91, fbxa-92, fbxa-96, fbxa-97, fbxb-100, fbxb-114, fbxb-117, fbxb-14, fbxb-15, fbxb-24, fbxb-26, fbxb-29, fbxb-30, fbxb-32, fbxb-44,
fbxb-46, fbxb-47, fbxb-54, fbxb-57, fbxb-58, fbxb-59, fbxb-76, fbxb-77, fbxb-85, fbxb-87, fbxb-9, fbxb-98, fbxb-99, fbxc-1, fbxc-10, fbxc-11, fbxc-12, fbxc-16, fbxc-2, fbxc-20, fbxc-21, fbxc-23, fbxc-26, fbxc-3, fbxc-32,
fbxc-34, fbxc-35, fbxc-4, fbxc-49, fbxc-5, fbxc-7, fbxc-8, fbxc-9, fbxl-1, fbxl-4, fcho-1, fdgt-2, fdr-1, feh-1, fer-1, fib-1, fig-1, fil-1, fip-2, fip-3, fip-4, fip-6, fipr-11, fipr-13, fipr-14,
fipr-16, fipr-20, fipr-21, fipr-22, fipr-24, fipr-28, fipr-4, fipr-5, fipr-7, fipr-8, fipr-9, fkb-3, fkb-7, fkb-8, fkh-2, fkh-3, fkh-4, fkh-5, flap-1, flh-1, flor-1, flp-11, flp-13, flp-17, flp-18,
flp-28, flp-4, flp-7, flr-1, fmi-1, fmo-1, fmo-2, fmo-4, fmo-5, fnci-1, fntb-1, folt-2, fpn-1.1, fpn-1.2, fre-1, frm-1, frm-4, frm-5.1, frm-7, frpr-12, frpr-15, frpr-19, frpr-4, frpr-5, frpr-7,
fshr-1, fsn-1, ftn-1, ftn-2, ftt-2, fubl-1, fut-5, fut-8, fzo-1, fzr-1, fzy-1, gab-1, gadr-3, gadr-4, gadr-6, galt-1, gap-1, gap-2, gars-1, gba-2, gba-3, gba-4, gbb-2, gcc-1, gcp-2.2,
gcs-1, gcsh-1, gcsh-2, gcst-1, gcy-17, gcy-18, gcy-19, gcy-20, gcy-21, gcy-22, gcy-23, gcy-25, gcy-28, gcy-29, gcy-3, gcy-33, gcy-5, gcy-6, gcy-7, gda-1, gei-1, gei-13, gei-18, gei-4, gem-4,
gen-1, ger-1, ges-1, gex-4, gex-5, gfi-2, gfrl-1, gid-1, gipc-1, git-1, glb-11, glb-12, glb-13, glb-18, glb-19, glb-20, glb-21, glb-22, glb-23, glb-26, glb-28, glb-29, glb-30, glb-31, glb-32,
glb-34, glb-4, glb-7, glb-8, glb-9, glc-2, glct-2, glct-4, glct-5, gldi-10, gldi-11, gldi-6, gldi-7, gldi-8, glh-2, glna-1, glna-2, glo-3, glo-4, glr-1, glr-4, glr-8, glrx-22, glrx-5, gls-1,
glt-3, glt-5, gly-13, gly-16, gly-19, gly-20, gly-3, gly-4, gly-6, gly-9, gmap-1, gmap-3, gmd-2, gmeb-1, gmeb-2, gmn-1, gnrr-4, gnrr-6, gob-1, gogo-1, golg-2, gon-2, gop-3, gos-28, got-1.1,
got-1.2, got-2.2, gpa-1, gpa-13, gpa-14, gpa-17, gpa-2, gpa-3, gpa-7, gpb-2, gpc-1, gpch-1, gpcp-2, gpd-3, gpd-4, gpdh-3, gphr-1, gphr-2, gpla-1, gpr-158, gpr-2, gpx-5, gpx-6, grd-1, grd-11,
grd-13, grd-3, grd-9, grk-1, grl-1, grl-10, grl-12, grl-13, grl-16, grl-17, grl-18, grl-19, grl-23, grl-25, grl-31, grl-4, grl-7, grl-9, grld-1, grsp-3, grsp-4, grwd-1, gskl-2, gsp-1, gsr-1,
gss-1, gst-10, gst-11, gst-15, gst-16, gst-21, gst-24, gst-3, gst-31, gst-33, gst-36, gst-4, gst-42, gst-43, gst-6, gstk-2, gsto-1, gtap-1, gtf-2F1, gtf-2H1, gtf-2H2C, gtf-2H4, gtl-1, gtl-2, gtnt-17,
gtnt-20, gtnt-24, gtnt-25, gtnt-26, gtnt-3, gtnt-31, gtnt-33, gtnt-35, gtnt-36, gtnt-39, gtnt-4, gtnt-40, gtnt-43, gtnt-46, gtnt-49, gtnt-5, gtnt-54, gtr-1, gtsf-1, gur-3, gyf-1, gyg-2, H01G02.1, H01G02.3, H01M10.2,
H03A11.2, H03G16.5, H04D03.6, H04M03.12, H05C05.1, H05L14.1, H05L14.2, H05O09.3, H06H21.36, H06H21.8, H06I04.3, H09F14.1, H10D12.2, H10D18.5, H12D21.2, H12D21.3, H12D21.9, H12I13.1, H12I13.2, H12I13.3, H12I13.5, H12I19.115, H17B01.2, H20E11.1, H20E11.2,
H20E11.3, H20J04.1, H20J04.6, H20J04.7, H21P03.10, H23N18.5, H23N18.6, H25K10.1, H25K10.2, H25P19.1, H27M09.5, H32K16.2, H34I24.2, H35B03.1, H35B03.2, H35N09.2, H39E20.1, H39E23.2, H40L08.3, H41C03.2, H41C03.3, H43E16.1, H43I07.1, haao-1, hacl-1,
hadb-1, haf-3, haf-4, haf-7, ham-1, haps-1, har-2, hat-1, hbl-1, hbs-1, hcp-2, hcp-3, hcp-4, hda-1, hda-11, hda-2, hda-6, hdl-2, helq-1, her-1, herd-1, hex-3, hgap-2, hgo-1, hgrs-1,
hhat-2, hif-1, hil-2, hil-4, hil-5, him-14, him-18, him-4, him-6, hinf-1, hint-1, his-10, his-13, his-14, his-15, his-25, his-26, his-29, his-30, his-33, his-35, his-41, his-44, his-45, his-46,
his-47, his-55, his-56, his-57, his-58, his-65, his-66, his-69, his-70, his-71, his-74, his-9, hizr-1, hlh-11, hlh-12, hlh-13, hlh-14, hlh-16, hlh-2, hlh-26, hlh-27, hlh-29, hlh-4, hlh-6, hmg-20,
hmg-5, hmgr-1, hmit-1.1, hmp-1, hosl-1, hot-1, hot-3, hot-5, hpd-1, hpo-13, hpo-15, hpo-18, hpo-19, hpo-2, hpo-28, hpo-33, hpo-36, hpo-37, hpo-40, hpo-8, hpo-9, hprt-1, hrg-1, hrg-10, hrg-11.2,
hrg-11.3, hrg-14, hrg-3, hrg-4, hrg-7, hrg-9, hrpc-1, hrpf-2, hrpk-1, hrpl-1, hsd-2, hsd-3, hsf-2, hsp-1, hsp-12.1, hsp-12.6, hsp-16.2, hsp-16.41, hsp-17, hsp-3, hsp-4, hsp-6, hsp-70, hsr-9, htas-1,
htip-2, htp-2, htrl-1, hum-1, hum-4, hum-5, hum-8, hus-1, hxk-1, hyl-1, hyl-2, hyls-1, iars-1, iars-2, icl-1, icln-1, icmt-1, idhg-1, idhg-2, idpa-2, idpa-3, idpb-2, idpb-4, idpb-5, idpp-12,
idpp-14, idpp-16, idpp-3, idpp-5, idpp-7, idpp-9, ifa-1, ifa-3, ifa-4, ifas-1, ifb-2, ifbp-1, ifc-1, ifc-2, ifd-1, ifd-2, ife-2, ife-4, ifet-1, iff-2, iffb-1, ifg-1, ifo-1, ift-43, ift-74,
igcm-2, igcm-3, igdb-2, igdb-3, igeg-2, iglr-1, iglr-2, ikb-1, ikke-1, ilys-2, ilys-6, ima-2, ima-3, imb-1, imb-2, immp-2, imp-3, ina-1, inft-2, inpp-1, ins-11, ins-13, ins-14, ins-15, ins-17,
ins-2, ins-20, ins-3, ins-33, ins-36, ins-37, ins-4, ins-7, ins-9, ints-1, ints-4, ints-7, ints-8, inx-1, inx-13, inx-17, inx-18, inx-2, inx-20, inx-6, inx-7, ipgm-1, ipla-2, ipla-6, ipla-7,
ipp-5, irg-1, irg-3, irg-6, irg-8, irld-10, irld-11, irld-14, irld-17, irld-21, irld-22, irld-24, irld-28, irld-32, irld-36, irld-38, irld-39, irld-43, irld-44, irld-46, irld-47, irld-5, irld-50, irld-51, irld-52,
irld-6, irld-62, irld-65, irld-7, irld-8, irx-1, ist-1, istr-1, isw-1, isy-1, itr-1, itsn-1, ivd-1, jac-1, JC8.4, jkk-1, jmjd-3.1, jmjd-3.3, jmjd-4, K01A11.1, K01A11.3, K01A2.10, K01A2.12, K01A2.9, K01A6.4,
K01C8.2, K01D12.7, K01D12.8, K01D12.9, K01F9.2, K01H12.4, K02B12.2, K02B2.6, K02C4.5, K02D10.3, K02D10.4, K02D10.8, K02D3.1, K02D3.2, K02E10.4, K02E10.5, K02E11.11, K02E11.3, K02E11.4, K02E11.9, K02E2.7, K02E2.8, K02E7.10, K02E7.11, K02E7.6,
K02F2.5, K02F6.4, K02F6.5, K02F6.6, K02F6.8, K02G10.15, K02H11.9, K03A11.1, K03A11.5, K03A11.6, K03B8.11, K03B8.14, K03B8.8, K03D3.5, K03H1.13, K03H6.4, K03H9.3, K04A8.1, K04A8.10, K04A8.2, K04B12.2, K04C1.3, K04C1.5, K04C2.3, K04C2.7,
K04D7.6, K04E7.1, K04F1.1, K04F1.8, K04F10.1, K04G11.3, K04G2.4, K04G7.1, K05B2.4, K05C4.10, K05C4.2, K05C4.3, K05C4.5, K05C4.8, K05F1.10, K05F6.12, K05F6.14, K05G3.1, K05G3.2, K06A4.7, K06C4.7, K06H6.5, K07A1.10, K07A1.13, K07A1.3,
K07A1.4, K07A1.5, K07A1.6, K07A12.1, K07A12.5, K07A12.8, K07A3.3, K07B1.4, K07B1.7, K07C11.10, K07C11.8, K07D4.4, K07E3.1, K07E8.1, K07F5.14, K07F5.7, K07F5.8, K07G5.4, K07H8.2, K07H8.5, K07H8.7, K07H8.8, K08B12.1, K08B5.1, K08B5.2,
K08C7.1, K08C7.4, K08C9.10, K08C9.6, K08C9.7, K08D8.1, K08D8.10, K08D8.2, K08D8.3, K08D8.4, K08D8.5, K08D8.6, K08D8.7, K08D8.9, K08D9.4, K08E3.2, K08E4.3, K08E4.4, K08E5.6, K08E7.4, K08F4.12, K08F4.5, K09A9.8, K09B11.4, K09C4.10,
K09C4.4, K09C4.6, K09C6.1, K09C6.2, K09C6.6, K09C6.8, K09C8.7, K09C8.8, K09D9.11, K09D9.9, K09E2.1, K09E3.7, K09F6.11, K09F6.3, K09H11.10, K09H11.5, K09H11.9, K09H9.1, K09H9.5, K09H9.7, K09H9.9, K10B4.3, K10C2.6, K10C2.8, K10C9.4,
K10C9.7, K10C9.9, K10D11.2, K10D11.3, K10D11.5, K10D11.6, K10D11.7, K10D3.6, K10G4.5, K10G6.9, K10G9.2, K10H10.4, K10H10.5, K11C4.1, K11D12.11, K11D12.8, K11D2.1, K11D9.3, K11E8.7, K11H12.1, K11H12.10, K11H12.11, K11H12.3, K11H12.4, K11H12.5,
K11H12.6, K11H12.7, K11H12.8, K12B6.11, K12B6.4, K12B6.9, K12C11.3, K12C11.5, K12C11.6, K12D12.4, K12G11.6, K12H4.3, K12H4.6, K12H4.7, K12H6.2, K12H6.5, K12H6.6, K12H6.8, kbp-5, kca-1, kcc-1, kcc-2, kcc-3, kcmf-1, kdin-1,
kel-1, kel-20, kel-3, kgb-1, kin-1, kin-10, kin-20, kin-23, kin-24, kin-33, kin-9, klf-2, klf-3, klo-1, klo-2, klp-11, klp-12, klp-4, kola-3, kola-4, kqt-2, kri-1, ksr-2, kvs-2, kvs-3,
kvs-5, kxd-1, kynu-1, lab-2, lact-1, lact-2, lact-3, lact-4, lact-6, lact-8, lad-2, lam-2, lap-1, lap-2, larp-5, lars-1, lbp-1, lbp-3, lbp-5, lbp-6, lbp-8, ldp-1, lea-1, lec-10, lec-12,
lec-5, lec-6, lec-8, lec-9, lelo-1, lelo-3, lem-2, lem-3, leo-1, let-23, let-355, let-502, let-522, let-60, let-611, let-721, let-754, let-92, lev-1, lev-11, lev-8, lfe-2, lgc-11, lgc-12, lgc-20,
lgc-21, lgc-24, lgc-26, lgc-32, lgc-40, lgc-44, lgc-47, lgc-49, lgl-1, lgmn-1, lido-1, lido-12, lido-13, lido-14, lido-15, lido-4, lim-9, lin-11, lin-12, lin-13, lin-14, lin-15A, lin-18, lin-29, lin-3,
lin-36, lin-37, lin-39, lin-42, lin-48, lin-49, lin-59, lin-65, lin-66, lin-7, linc-1, linc-114, linc-4, linc-97, lipl-1, lipl-2, lipl-4, lipl-5, lipl-6, lips-11, lips-12, lips-14, lips-16, lips-9, lipt-1,
lir-1, lir-2, lir-3, lit-1, lmbr-1, lmd-3, lmd-4, lmp-1, lnkn-1, lon-1, lon-3, lon-8, lonp-1, lonp-2, lpd-6, lpin-1, lpr-5, lpr-6, lro-1, lron-1, lron-14, lron-15, lron-2, lron-3, lron-4,
lron-7, lron-9, lrp-1, lrpc-1, lsl-1, lsm-5, lst-1, lst-2, lst-5, lst-6, ltah-1.1, ltd-1, luc-7L, lurp-4, lury-1, lys-10, lys-2, lys-3, lys-5, lys-6, lys-8, lys-9, lyst-1, M01B2.12, M01E5.2,
M01E5.4, M01G12.14, M01G12.2, M01G12.5, M01G12.7, M01G12.9, M01G4.1, M01H9.2, M01H9.3, M02A10.1, M02B1.3, M02D8.3, M02D8.5, M02D8.7, M02F4.3, M03A1.3, M03A1.8, M03B6.3, M03C11.1, M03D4.4, M03F8.5, M03F8.6, M03F8.7, M04C3.1, M04C3.2,
M04C3.5, M04C7.3, M04C9.4, M04D5.1, M04D5.3, M04D8.5, M04D8.8, M04F3.5, M05B5.1, M05B5.3, M05D6.2, M05D6.5, M05D6.8, M106.3, M110.10, M117.1, M117.4, M153.3, M162.5, M163.1, M163.6, M163.9, M176.4, M195.4, M199.134,
M199.8, M28.2, M28.9, M60.6, M7.12, M70.2, M70.3, M88.3, maa-1, mab-21, mab-31, mab-5, mab-7, madd-4, madf-1, madf-2, madf-4, madf-5, maf-1, mag-1, magi-1, magu-1, magu-2, mai-1, malt-1,
mam-1, mam-4, mans-1, mans-2, mans-3, maoc-1, maph-1.1, maph-9, marc-6, marg-1, mask-1, math-10, math-14, math-15, math-18, math-20, math-21, math-22, math-24, math-25, math-26, math-27, math-29, math-31, math-33,
math-35, math-37, math-38, math-39, math-4, math-40, math-43, math-44, math-45, math-46, math-47, mau-8, mbf-1, mbk-1, mboa-1, mboa-2, mboa-3, mboa-6, mboa-7, mbr-1, mca-1, mca-3, mcat-1, mcd-1, mce-1,
mcm-2, mcm-6, mcm-7, mct-3, mct-4, mctp-1, mcu-1, mdf-2, mdh-1, mdh-2, mdmh-35, mdss-1, mdt-10, mdt-11, mdt-22, mdt-26, mdt-27, mdt-30, mdt-31, mdt-9, mec-10, mec-14, mec-15, mec-19, mec-3,
mec-4, mec-5, mec-6, mec-9, med-1, med-2, meg-1, meg-2, meg-3, meic-1, mek-1, mekk-3, mel-32, melo-2, memo-1, men-1, met-1, metl-1, mev-1, mfb-1, mff-1, mfsd-11, mfsd-13.1, mfsd-6, mfsd-8.1,
mfsd-8.2, mfsd-8.5, mgl-2, mgrn-1, micu-1, micu-3, mif-3, mig-1, mig-10, mig-15, mig-17, mig-18, mig-21, mig-32, mip-2, miro-1, misc-1, mks-3, mlc-2, mlc-4, mlc-7, mlcd-1, mlck-1, mlk-1, mls-1,
mls-2, mlst-8, mlt-2, mlt-4, mlt-7, mltn-1, mltn-10, mltn-11, mltn-12, mltn-13, mltn-9, mmab-1, mmcm-1, mnat-1, mnm-2, moag-4, mob-3, moc-2, moc-3, moc-6, mocs-1, mod-1, moe-3, mog-1, mog-3,
mogs-1, mom-4, mop-25.1, mop-25.3, mpdu-1, mpk-2, mppa-1, mppe-1, mps-1, mps-3, mpst-2, mpst-3, mpst-5, mpst-7, mpz-1, mpz-3, mpz-4, mpz-6, mrck-1, mrp-5, mrp-8, mrpl-1, mrpl-11, mrpl-16, mrpl-2,
mrpl-23, mrpl-24, mrpl-30, mrpl-4, mrpl-40, mrpl-44, mrpl-47, mrpl-48, mrpl-49, mrps-11, mrps-23, mrps-26, mrps-30, mrps-5, mrps-6, mrps-9, mrt-2, msd-1, msd-2, msd-3, msh-2, msh-4, msp-10, msp-113, msp-152,
msp-19, msp-36, msp-40, msp-45, msp-49, msp-50, msp-53, msp-56, msp-65, msp-76, msp-77, msp-78, msp-81, mspn-1, msrp-2, msrp-3, msrp-5, msrp-6, mstr-1, mstr-2, mtcl-1, mtd-1, mth-1, mtl-1, mtl-2,
mtm-1, mtm-3, mtm-5, mtp-18, mtq-2, mtr-4, mtre-1, mtrf-1L, mtss-1, mul-1, mup-2, mus-101, mut-14, mxl-1, mxt-1, myo-6, myrf-2, mys-1, mys-2, mzt-1, nab-1, nadk-1, nadk-2, nars-1, nas-27,
nas-28, nas-33, nas-36, nas-37, nas-5, nasp-1, natc-3, nath-10, nbs-1, nca-2, ncam-1, ncbp-1, ncbp-2, nccd-1, nceh-1, ncl-1, ncs-1, ncs-2, ncx-10, ncx-2, ncx-4, ncx-5, ncx-6, ncx-7, ndab-2,
ndg-4, ndk-1, ndua-13, ndua-7, ndub-11, ndub-7, ndub-8, nduf-11, nduf-7, ndus-8, nduv-3, ndx-2, ndx-4, ndx-7, ndx-8, ndx-9, ned-8, nefr-1, nekl-2, nekl-3, nemp-1, nep-1, nep-16, nep-17, nep-18,
nep-19, nep-21, nep-22, nep-26, nep-7, nex-1, nex-2, nfki-1, nft-1, nfx-1, ngat-1, ngp-1, nhl-1, nhl-2, nhr-10, nhr-100, nhr-101, nhr-102, nhr-11, nhr-114, nhr-119, nhr-122, nhr-124, nhr-126, nhr-129,
nhr-130, nhr-131, nhr-135, nhr-137, nhr-138, nhr-14, nhr-140, nhr-143, nhr-147, nhr-149, nhr-158, nhr-16, nhr-161, nhr-164, nhr-165, nhr-166, nhr-168, nhr-169, nhr-170, nhr-172, nhr-173, nhr-174, nhr-176, nhr-178, nhr-179,
nhr-18, nhr-180, nhr-182, nhr-185, nhr-186, nhr-187, nhr-188, nhr-190, nhr-194, nhr-196, nhr-198, nhr-2, nhr-207, nhr-208, nhr-210, nhr-212, nhr-213, nhr-223, nhr-225, nhr-228, nhr-23, nhr-236, nhr-244, nhr-247, nhr-249,
nhr-25, nhr-253, nhr-255, nhr-257, nhr-258, nhr-263, nhr-264, nhr-266, nhr-268, nhr-272, nhr-277, nhr-28, nhr-280, nhr-283, nhr-285, nhr-287, nhr-288, nhr-290, nhr-291, nhr-3, nhr-31, nhr-32, nhr-34, nhr-35, nhr-38,
nhr-39, nhr-41, nhr-43, nhr-50, nhr-53, nhr-60, nhr-61, nhr-69, nhr-77, nhr-78, nhr-8, nhr-80, nhr-82, nhr-86, nhr-9, nhr-91, nhr-92, nhr-99, nhx-1, nhx-2, nhx-3, nhx-6, nifk-1, nipa-1, nit-1,
nkat-3, nkb-1, nkcc-1, nlp-101, nlp-13, nlp-2, nlp-21, nlp-22, nlp-23, nlp-25, nlp-26, nlp-3, nlp-31, nlp-32, nlp-33, nlp-39, nlp-40, nlp-43, nlp-51, nlp-55, nlp-69, nlp-70, nlp-71, nlp-76, nlp-8,
nlp-80, nlp-82, nlp-88, nlp-90, nlp-91, nlt-1, nmat-2, nmr-2, nmrk-1, nmtn-1, nmy-2, nnt-1, noah-1, nobh-1, nol-14, nol-56, nol-58, nol-9, nos-1, npa-1, npax-1, npax-2, npax-3, nphp-4, npp-1,
npp-10, npp-15, npp-2, npp-20, npp-22, npp-23, npp-24, npp-5, npp-6, npr-1, npr-11, npr-13, npr-20, npr-24, npr-27, npr-3, npr-34, npr-36, npr-40, npr-43, npr-44, npr-5, npr-6, npr-7, npr-9,
nprl-2, nra-1, nra-3, nra-4, nrd-1, nrde-2, nrde-4, nrf-5, nrf-6, nrfl-1, nrsn-1, nsf-1, nspa-1, nspa-3, nspa-6, nspa-7, nspa-8, nspa-9, nspb-10, nspb-4, nspb-6, nspb-7, nspd-1, nspd-10, nspd-2,
nspd-3, nspd-5, nspd-6, nspd-7, nspd-9, nspe-4, nspe-7, nspe-8, nspf-1, nspf-2, nspg-10, nspg-11, nspg-14, nspg-3, nspg-5, nspg-6, nspg-7.2, nspg-8, nsph-2, nsph-4.3, nssp-17, nssp-18, nssp-20, nssp-23, nssp-25,
nssp-29, nssp-33, nssp-35, nssp-38, nssp-4, nssp-47, nssp-57, nssp-59, nssp-6, nssp-63, nssp-64, nssp-66, nssp-67, nssp-70, nssp-72, nssp-73, nssp-78, nssp-79, nssp-80, nssp-81, nstp-1, nstp-3, nstp-7, nstp-8, nsun-2,
nsy-4, nte-1, ntl-11, ntl-2.2, ntl-9, ntr-2, nuaf-1, nuaf-3, nuaf-5, nuc-1, nucl-1, num-1, nuo-4, oac-10, oac-11, oac-14, oac-15, oac-16, oac-17, oac-20, oac-21, oac-30, oac-31, oac-32, oac-38,
oac-4, oac-40, oac-42, oac-46, oac-5, oac-51, oac-53, oac-54, oac-55, oac-6, oac-7, oat-1, oatr-1, obr-3, obr-4, ocr-1, ocr-2, octr-1, odd-2, odr-1, odr-7, oef-1, oga-1, ogr-2, oig-2,
oig-8, ola-1, old-1, old-2, ooc-3, ooc-5, oops-1, orc-1, orc-4, orc-5, osm-11, osm-5, osm-9, osr-1, ostb-1, ostf-4, otpl-3, otub-1, otub-2, otub-3, pab-2, pabp-2, pac-1, pad-2, paf-1,
pah-1, pal-1, pals-1, pals-13, pals-14, pals-15, pals-16, pals-17, pals-18, pals-19, pals-2, pals-20, pals-24, pals-28, pals-29, pals-34, pals-36, pals-37, pals-39, pals-40, pals-5, pals-6, pals-8, pam-1, paml-2,
pan-1, pana-1, panl-2, panl-3, pap-1, paqr-1, paqr-3, par-1, par-4, par-5, par-6, parn-1, pars-1, pas-1, pat-3, pat-6, pax-3, paxt-1, pbo-1, pbo-5, pbs-2, pbs-3, pcca-1, pcdr-1, pck-1,
pck-2, pcmd-1, pcp-2, pcp-3, pcp-5, pcs-1, pct-1, pcyt-1, pcyt-2.2, pde-1, pde-4, pdf-2, pdfr-1, pdi-6, pdpr-1, pdr-1, pek-1, pelo-1, pept-1, perm-3, perm-4, pes-1, pes-10, pes-4, pes-5,
pes-9, pfas-1, pfd-6, pfn-2, pfn-3, pgl-2, pgm-1, pgm-2, pgp-1, pgp-10, pgp-14, pgp-3, pgp-4, pgp-5, pgp-6, pgp-7, pgph-3, phat-2, phat-7, phat-8, phdh-1, phf-30, phf-32, phkb-1, pho-10,
pho-11, pho-14, pho-5, pho-6, pho-8, pho-9, picc-1, pid-1, pid-3, pif-1, pigk-1, pign-1, pigt-1, pigu-1, pigv-1, pigw-1, piit-1, pin-2, pink-1, pir-2, pis-1, pisy-1, pitp-1, pitr-5, pix-1,
pkc-2, pkd-2, pkg-2, plag-15, plc-1, plc-3, plc-4, plep-1, plk-2, plk-3, plpp-1.3, plrg-1, pmk-3, pmp-1, pmp-5, pmr-1, pms-2, pmt-1, pmt-2, pnc-1, pnk-1, pnn-1, pno-1, pold-2, pole-2,
polk-1, poml-3, popl-7, pos-1, pot-2, ppat-1, ppgn-1, pph-5, ppm-1.D, ppm-2, ppt-1, pptr-2, pqbp-1.1, pqm-1, pqn-11, pqn-21, pqn-22, pqn-36, pqn-37, pqn-41, pqn-51, pqn-52, pqn-54, pqn-57, pqn-59,
pqn-68, pqn-73, pqn-74, pqn-90, pqn-91, pqn-94, pqn-96, praf-3, prcc-1, prde-1, prdx-3, prel-1, prel-3, prhg-1, pri-1, prk-2, prkl-1, prmt-5, prmt-6, prmt-7, pro-1, prom-1, prp-39, prp-40, prp-9,
prx-1, prx-10, prx-12, prx-13, prx-14, prx-19, prx-5, pry-1, psa-3, psd-1, psf-1, psr-1, pssy-2, ptc-3, ptp-1, ptp-3, ptps-1, ptr-15, ptr-2, ptr-24, ptr-3, ptr-4, ptrg-1, pud-3, pud-4,
puf-3, puf-4, pugs-8, pugs-9, pxl-1, pxmp-4, pxn-1, pxn-2, pyk-1, pyt-1, pzls-1, qars-1, qdpr-1, qui-1, R01B10.3, R01E6.2, R01H2.1, R01H2.4, R01H2.7, R02D3.8, R02D5.3, R02D5.4, R02E12.5, R02E4.1, R02E4.3,
R02F2.5, R02F2.6, R02F2.8, R03A10.5, R03G8.3, R03G8.6, R03H10.4, R04A9.3, R04A9.7, R04A9.9, R04B3.2, R04B3.3, R04B5.11, R04B5.5, R04B5.6, R04D3.4, R04F11.3, R05A10.5, R05C11.4, R05D11.9, R05D3.5, R05D3.6, R05D3.8, R05D3.9, R05D7.2,
R05D8.11, R05G6.10, R05G6.11, R05G6.4, R05G6.5, R05G9.5, R05H11.2, R05H5.7, R06A10.5, R06B10.2, R07A4.2, R07B1.13, R07B1.6, R07B1.7, R07B7.9, R07C12.1, R07C12.3, R07E3.1, R07E3.4, R07E3.6, R07E3.7, R07E4.1, R07E5.15, R07E5.4, R07E5.6,
R07G3.8, R07H5.9, R08A2.5, R08B4.3, R08C7.8, R08E3.2, R08F11.1, R08F11.4, R09A1.3, R09A8.1, R09A8.2, R09D1.12, R09D1.14, R09E10.1, R09E10.10, R09E10.13, R09E10.5, R09F10.1, R09F10.8, R09H10.2, R09H10.3, R09H10.5, R09H10.6, R09H10.7, R102.11,
R102.4, R107.2, R10A10.1, R10D12.1, R10D12.6, R10D12.8, R10E11.6, R10E4.11, R10E4.7, R10E8.1, R10E8.5, R10E8.8, R10E9.3, R10F2.4, R10F2.5, R10F2.6, R10H10.3, R10H10.4, R10H10.7, R11.3, R119.5, R11A5.3, R11A5.6, R11A8.1, R11D1.13,
R11E3.1, R11E3.2, R11F4.2, R11G1.1, R11G10.3, R11G10.4, R11G11.3, R11H6.4, R12B2.2, R12B2.6, R12C12.4, R12C12.5, R12C12.9, R12E2.11, R12E2.6, R12E2.8, R13A1.1, R13A1.7, R13A5.11, R13A5.15, R13A5.7, R13D11.11, R13H7.2, R13H9.6, R144.10,
R144.11, R144.13, R151.1, R155.4, R160.2, R166.2, R186.8, R193.2, R52.4, R53.5, R53.8, rab-1, rab-11.1, rab-11.2, rab-19, rab-21, rab-3, rab-33, rab-39, rab-7, rabi-1, rabn-5, rabr-1, rac-2, rad-8,
raga-1, ragc-1, ram-2, ran-1, ran-3, rap-1, rars-1, ras-1, rba-1, rbbp-5, rbc-1, rbg-2, rbm-25, rbm-26, rbm-3.1, rbm-42, rbr-2, rbx-1, rbx-2, rcd-1, rcs-1, rde-10, rde-3, rdl-1, rec-1,
rege-1, ret-1, rev-1, rfc-1, rfgp-1, rfgp-2, rfip-1, rfp-1, rft-1, rft-2, rga-1, rga-2, rga-3, rgl-1, rgr-1, rgs-6, rgs-7, rgs-8.1, rgs-8.2, rheb-1, rhgf-1, rib-2, ric-4, ric-7, rict-1,
rif-1.1, rig-4, rike-1, ril-2, riok-1, rmd-5, rme-4, rmh-1, rml-3, rml-4, rnf-1, rnf-121, rnh-1.3, rnp-4, rnp-6, rnp-9, rnr-1, rnr-2, rnst-2, rod-1, rom-1, rom-2, rotr-1, rpa-2, rpa-3,
rpac-19, rpac-40, rpb-12, rpb-5, rpb-6, rpb-8, rpb-9, rpc-25, rpl-13, rpl-13A, rpl-14, rpl-15, rpl-23A.1, rpl-28, rpl-31, rpl-39, rpl-42, rplp-2.1, rplp-2.2, rpn-13, rpn-6.1, rpn-8, rpn-9, rpoa-12, rpoa-2,
rpom-1, rps-13, rps-14, rps-15, rps-16, rps-2, rps-25, rps-4, rps-5, rpt-5, rpy-1, rrf-1, rrsr-1, rsbp-1, rsd-2, rsd-6, rskn-2, rsks-1, rsp-3, rsp-5, rsp-6, rtcb-1, rtfo-1, rtkn-1, sams-1,
sams-3, sao-1, sap-49, sart-3, sas-5, sbds-1, sbp-1, sca-1, scav-1, scav-2, scav-4, scav-5, scav-6, scbp-2, scc-3, scd-1, scl-11, scl-12, scl-14, scl-17, scl-19, scl-20, scl-21, scl-25, scl-26,
scl-27, scl-6, scl-8, scm-1, scpl-4, scrm-1, scrm-7, sdc-3, sdf-9, sdha-1, sdha-2, sdpn-1, sdz-14, sdz-16, sdz-2, sdz-20, sdz-24, sdz-26, sdz-35, sdz-7, sea-1, sec-12, sec-15, sec-24.1, sec-3,
sec-5, sec-61.A, seip-1, sek-3, sek-6, sel-12, sel-13, sel-15, sel-2, sel-5, selt-1.1, selt-1.2, sem-2, sem-4, sem-5, semi-1, sep-1, sepa-1, ser-2, ser-3, serr-1, sesn-1, set-10, set-11, set-17

Transcription factor: elt-3 (Transcription factor elt-3)
